Organism: Sus scrofa
Source: Gene Ontology annotations
Aspect: biological process
Evidence codes: IEA electronic annotation

Genes annotated directly (1):
- TERF1 (telomeric repeat binding factor 1): involved in, IEA

GO term: positive regulation of shelterin complex assembly
Any process that activates or increases the frequency, rate or extent of shelterin complex assembly.
Identifier: GO:1904792
Synonyms: positive regulation of Pot1 complex assembly; positive regulation of Pot1-Tpz1 complex assembly; positive regulation of shelterin complex formation; positive regulation of telosome assembly; up regulation of Pot1 complex assembly; up regulation of Pot1-Tpz1 complex assembly
Parent terms: is a positive regulation of protein-containing complex assembly; is a regulation of shelterin complex assembly
Regulates: positively regulates shelterin complex assembly
